# Golgi apparatus

Organism: Candida tropicalis MYA-3404
Source: Gene Ontology annotations
Aspect: cellular component
Evidence codes: IEA electronic annotation

A membrane-bound cytoplasmic organelle of the endomembrane system that further processes the core oligosaccharides (e.g. N-glycans) added to proteins in the endoplasmic reticulum and packages them into membrane-bound vesicles. The Golgi apparatus operates at the intersection of the secretory, lysosomal, and endocytic pathways.

Genes annotated directly: located in, IEA (11):
- APL4 (Apl4p)
- ARF1 (Arf1p)
- CCC2 (Cu(2+)-transporting P-type ATPase)
- CTRG_02439 (uncharacterized protein)
- GDA1 (guanosine diphosphatase)
- GDT1 (putative ribosome biosynthesis protein)
- GYP1 (Gyp1p)
- OCH1 (Och1p)
- PMR1 (Ca(2+)/Mn(2+)-transporting P-type ATPase)
- STV1 (Stv1p)
- VRG4 (GDP-mannose transporter)

Further genes annotated to more specific terms (16):
CTRG_04098, ARL1, CTRG_04657, SEC26, CTRG_02551, CTRG_01523, SEC21, CTRG_05064, USO1, CTRG_02141, SEC34, CTRG_04016, CHC1, CLC1, CTRG_05230, CTRG_04619

Identifier: GO:0005794
Synonyms: Golgi complex
Parent terms: is a intracellular membrane-bounded organelle; part of cytoplasm; part of endomembrane system
Child terms with annotated genes: Golgi membrane (4); cis-Golgi network (4); COG complex (1); COPI vesicle coat (4); clathrin coat of trans-Golgi network vesicle (2); Golgi apparatus subcompartment (3)
